# EP2 receptor antagonist-1

Organism: Homo sapiens
Source: Probes & Drugs

Targets (11):
- ALDH1A1 (aldehyde dehydrogenase 1 family member A1): biochemical pActivity 4.7
- CASP1 (caspase 1): biochemical pActivity 4.6
- CASP7 (caspase 7): biochemical pActivity 4.5
- FBXO3 (F-box protein 3): biochemical pActivity 5.0
- FFP: biochemical pActivity 4.35
- HSD17B10 (hydroxysteroid 17-beta dehydrogenase 10): biochemical pActivity 4.6
- KDM4E (lysine demethylase 4E): biochemical pActivity 4.6
- KMT2A (lysine methyltransferase 2A): biochemical pActivity 4.75
- MAPK1 (mitogen-activated protein kinase 1): biochemical pActivity 4.7
- MAPT (microtubule associated protein tau): biochemical pActivity 4.4
- MEN1 (menin 1): biochemical pActivity 4.75
